ERICH2 (Homo sapiens): relations recorded in curated interaction databases

ERICH2 interacts with FBXO7 (BioGRID) [PMID 27503909]; HTT (IntAct) [PMID 32814053]; IWS1 (BioGRID) [PMID 25416956]; MACROH2A1 (IntAct/BioGRID) [PMID 25416956, 32296183]; PSORS1C2 (IntAct/BioGRID) [PMID 32296183]; SDCBP (IntAct/BioGRID) [PMID 25416956]; TNF (IntAct) [PMID 20195357].